Organism: Xenopus tropicalis
Source: Alliance of Genome Resources disease annotations
Evidence codes: IEA electronic annotation

Associated genes (1):
- icos (inducible T-cell costimulator): implicated via orthology, IEA based on ICOS (Hsa)

Disease: common variable immunodeficiency 1
A common variable immunodeficiency that has material basis in homozygous mutation in the ICOS gene on chromosome 2q33.
Identifier: DOID:0081144
Synonyms: ANTIBODY DEFICIENCY DUE TO ICOS DEFECT; CVID1
Parent terms: is a autosomal recessive disease; is a common variable immunodeficiency
